Organism: Homo sapiens
Source: Enrichr library Rare Diseases GeneRIF ARCHS4 Predictions
Set type: genes associated with a disease
Resource: https://www.ncbi.nlm.nih.gov/gene/about-generif

Genes (200):
ACIN1, ACTR2, ADAR, AKT1, ANAPC2, ANKRD52, APH1A, ARAP1, ARHGEF11, ARHGEF2, ATP11B, ATP13A3, ATXN1L, ATXN2L, ATXN7L3, B4GALT5, BAG6, BLTP2, CAPNS1, CARM1, CCAR2, CDC42BPB, CDC50A, CENPB, CHD3,
CHMP4B, CHPF2, CIC, CLTC, CMTR1, CNOT3, CPSF7, CSNK1G2, DCAF15, DENND4B, DENND5A, DHX38, DIAPH1, DLST, DNAJC5, DNM2, DYNC1H1, EEF2, EHBP1L1, EHD1, EIF4G1, ELF4, ELL, ERF, ESYT2,
FAM120A, FAM168B, FBRS, FLII, FLNA, FURIN, GAK, GANAB, GATAD2A, GCN1, GNA13, GNAI2, GNB1, GNB2, GPR107, GRINA, GRK2, GRK6, GSK3A, HDGF, HDLBP, HIRA, HK1, HNRNPL, HNRNPUL1,
HNRNPUL2, HTT, HUWE1, IGF2R, ILRUN, INPPL1, IRAK1, ISY1-RAB43, JOSD1, KDM2A, KDM5C, KHNYN, KHSRP, KLF13, LAMP1, LASP1, LMNB1, LRRC59, MAFG, MAPKAPK2, MBD2, MCL1, MED13L, MEF2D, MFN2,
MINK1, MOGS, MSN, MTPN, MYH9, MYO9B, NACC1, NELFB, NFE2L1, NFKB2, NOP9, OGFR, OGFRL1, PACS1, PACSIN2, PATL1, PBX2, PHRF1, PICALM, PIP5K1A, PKM, PLEKHM2, PNPLA6, PPP1R18, PPP1R9B,
PPP3R1, PPP6R1, PPTC7, PRKACA, PRPF8, PRRC2A, PTPN23, PURB, PXN, RAB35, RAB5C, RAD23B, RAPGEF1, RCOR1, REXO1, RNF169, RNF40, SBF1, SBNO2, SCAF1, SEC16A, SEC61A1, SENP3, SEPTIN9, SF1,
SH3BP5L, SLC6A6, SMCR8, SMG5, SP1, SRRM2, STK40, STRN, STRN4, SUPT6H, SZRD1, TAOK2, TATDN2, TCF20, TFE3, TGFB1, TLN1, TMEM127, TMEM63B, TNIP1, TRAPPC10, TRAPPC14, TRIM25, TRIP12, U2AF2,
UBE3C, UBN1, UBP1, UBQLN1, UBR4, UBTF, UPF1, USF2, USP12, USP19, USP24, USP32, VASP, WDR1, WDR26, WDR82, WDTC1, XAB2, XPO6, ZDHHC5, ZDHHC7, ZFP91, ZNF316, ZNF592, ZNF865

Gene set: Noonan syndrome SOS1
